Organism: Mus musculus
Source: Mouse Genome Informatics, Mammalian Phenotype annotations of single-gene genotypes

Genes whose perturbation gives this phenotype (18):
- Card11 (caspase recruitment domain family, member 11): Card11<em1(IMPC)Ccpcz>/Card11<em1(IMPC)Ccpcz>
- Cd38 (CD38 antigen): Cd38<em1(IMPC)Ccpcz>/Cd38<em1(IMPC)Ccpcz>
- Clock (clock circadian regulator): Clock<em1(IMPC)Ccpcz>/Clock<em1(IMPC)Ccpcz>
- Dcaf15 (DDB1 and CUL4 associated factor 15): Dcaf15<tm1a(EUCOMM)Hmgu>/Dcaf15<tm1a(EUCOMM)Hmgu>
- Duoxa2 (dual oxidase maturation factor 2): Duoxa2<tm1b(KOMP)Wtsi>/Duoxa2<tm1b(KOMP)Wtsi>
- Fbxl3 (F-box and leucine-rich repeat protein 3): Fbxl3<em1(IMPC)Ccpcz>/Fbxl3<em1(IMPC)Ccpcz>
- Flt3 (FMS-like tyrosine kinase 3): Flt3<em1(IMPC)Ccpcz>/Flt3<em1(IMPC)Ccpcz>
- Hcar1 (hydrocarboxylic acid receptor 1): Hcar1<em1(IMPC)Ccpcz>/Hcar1<em1(IMPC)Ccpcz>
- Klhl6 (kelch-like 6): Klhl6<em1(IMPC)Ccpcz>/Klhl6<em1(IMPC)Ccpcz>
- Mir155 (microRNA 155): Mir155<tm1.1Rsky>/Mir155<tm1.1Rsky> PMID:26163372
- Mpp1 (membrane protein, palmitoylated): Mpp1<em1(IMPC)Ccpcz>/Mpp1<em1(IMPC)Ccpcz>
- Psmb11 (proteasome (prosome, macropain) subunit, beta type, 11): Psmb11<em1(IMPC)Ccpcz>/Psmb11<em1(IMPC)Ccpcz>
- Rabgap1 (RAB GTPase activating protein 1): Rabgap1<tm1b(EUCOMM)Hmgu>/Rabgap1<tm1b(EUCOMM)Hmgu>
- Serpinb9 (serine (or cysteine) peptidase inhibitor, clade B, member 9): Serpinb9<em1(IMPC)Ccpcz>/Serpinb9<em1(IMPC)Ccpcz>
- Sik3 (SIK family kinase 3): Sik3<tm1a(EUCOMM)Hmgu>/Sik3<tm1a(EUCOMM)Hmgu>
- Socs1 (suppressor of cytokine signaling 1): Socs1<tm1.1Ayr>/Socs1<tm1.1Ayr> PMID:26163372
- Tmem60 (transmembrane protein 60): Tmem60<em1(IMPC)Ccpcz>/Tmem60<em1(IMPC)Ccpcz>
- Trim9 (tripartite motif-containing 9): Trim9<em1(IMPC)Ccpcz>/Trim9<em1(IMPC)Ccpcz>

Phenotype: decreased effector memory T-helper cell number
reduction in the number of CD4-positive alpha-beta T-helper cells with a CD44-positive, CD62L-negative memory phenotype
Identifier: MP:0013771
Synonyms: reduced memory T-helper cell number
Parent terms: is a abnormal effector memory T-helper cell number
